# Caapa

Organism: Caenorhabditis elegans
Source: WormBase anatomy annotations

embryonic cell

Genes expressed here (7):
- hcp-3 (Histone H3-like centromeric protein hcp-3): uncertain, WBPaper00005281
- hlh-14 (Helix-loop-helix protein 14): WBPaper00006354; WBPaper00039776 | enriched, WBPaper00061340
- hlh-2 (Helix-loop-helix protein hlh-2): WBPaper00002826
- nhr-68 (NR LBD domain-containing protein;Nuclear hormone receptor family member nhr-68): WBPaper00040986 | enriched, WBPaper00061340
- pal-1 (Homeobox protein pal-1): WBPaper00004499
- tlp-1 (Zinc finger protein tlp-1): WBPaper00040986 | enriched, WBPaper00061340
- vab-7 (Homeobox protein vab-7): WBPaper00040986 | enriched, WBPaper00061340

Genes expressed here: WBPaper00040986 (32):
- alr-1 (Homeobox ARX homolog alr-1)
- C25D7.10 (TPT domain-containing protein)
- C50F7.5 (Basic proline-rich protein)
- cdc-5L (Cell division cycle 5-like protein)
- ceh-21 (Homeobox protein ceh-21)
- ceh-41 (Homeobox domain-containing protein)
- dhhc-10 (Palmitoyltransferase)
- die-1 (C2H2-type domain-containing protein)
- dsl-1 (Delta-like protein dsl-1)
- elt-1 (GATA-type domain-containing protein;Transcription factor elt-1)
- elt-6 (Transcription factor elt-6)
- F16B12.6 (DUF7747 domain-containing protein)
- lin-26 (Transcription factor lin-26)
- lsy-27 (Zinc finger protein lsy-27)
- mir-57 (ncRNA)
- myrf-2 (Myelin regulatory factor homolog 2, N-terminal)
- nfyb-1 (Nuclear transcription factor Y subunit nfyb-1)
- nhr-171 (Nuclear receptor domain-containing protein)
- nhr-25 (Nuclear hormone receptor family member nhr-25)
- nhr-49 (NR LBD domain-containing protein;Nuclear hormone receptor family member nhr-49)
- nhr-69 (Nuclear hormone receptor family member nhr-69)
- pbrm-1 (Bromo domain-containing protein;HMG box domain-containing protein)
- R144.3 (C2H2-type domain-containing protein)
- rad-54.L2 (Helicase ARIP4;Helicase ATP-binding domain-containing protein)
- rbm-26 (C3H1-type domain-containing protein;RRM domain-containing protein)
- saeg-2 (Suppressor of activated egl-4 protein 2)
- sma-9 (Transcription factor sma-9)
- sup-37 (C2H2-type domain-containing protein)
- swsn-7 (ARID domain-containing protein;SWI/SNF chromatin remodeling complex subunit swsn-7)
- T22C8.3 (C2H2-type domain-containing protein)
- tbx-11 (Putative T-box protein 11)
- tbx-9 (T-box transcription factor tbx-9)

Genes expressed here: enriched, WBPaper00061340 (295):
aagr-4, aak-1, acdh-2, AH9.3, air-2, arch-1, arl-5, arrd-1, asp-4, atf-7, attf-4, B0285.3, B0432.10, C01G10.10, C04A11.2, C04B4.4, C05C10.8, C05D11.1, C06E1.1, C07H6.9, C08F1.6, C08F8.15, C09D4.2, C09F5.3, C09G4.4,
C14E2.11, C24H12.1, C26B9.1, C26E1.1, C30E1.4, C33G3.4, C34F6.5, C34H4.5, C35D10.7, C37A5.7, C39B5.6, C40A11.3, C40A11.4, C40A11.6, C41H7.2, C46C11.4, C46H11.2, C49F5.3, C50F4.6, cab-1, cbs-1, ccep-135, cdk-1, ceh-20, ceh-43,
ceh-44, ces-1, cki-1, cki-2, cmtr-2, col-89, col-99, ctf-18, cya-1, dars-2, dbr-1, dgn-1, div-1, dma-1, dph-1, dscc-1, dyf-7, dys-1, E01G4.5, EEED8.14, egl-44, egl-46, ekl-7, elli-1, erh-2,
erl-1, F02E9.10, F08F8.10, F09C6.3, F10C1.9, F10D2.10, F13H10.9, F15D3.9, F20B6.9, F22E5.1, F22E5.20, F25H2.12, F26F4.8, F32H2.10, F35B3.7, F42E11.3, F45C12.17, F45G2.9, F46E10.18, F48E3.6, F49E2.5, F53F10.8, F54A3.2, F54E7.6, F56A8.5,
F57G12.1, F58D2.3, fah-1, fbxb-11, fbxb-37, fbxb-52, fbxc-29, fbxc-51, fcd-2, frm-2, gcna-1, gem-4, grl-6, grl-7, haf-6, hcp-4, hda-2, hil-2, him-10, his-11, his-17, his-24, his-3, his-31, his-32,
his-4, his-40, his-57, his-59, his-60, his-61, his-68, his-7, his-8, his-9, hlh-19, hmg-1.1, hmg-11, homt-1, hrpr-1, ify-1, JC8.7, K01A6.5, K04G2.10, K11G9.5, kbp-2, kbp-3, kin-35, kle-2, klp-19,
knl-2, lbp-1, lbp-3, lem-3, lido-10, lido-11, lido-8, lido-9, M01F1.9, M03B6.4, M163.8, madd-2, mdt-17, met-1, mnk-1, mre-11, mrp-6, mrps-11, mus-101, nhr-152, nhr-162, nhr-94, nob-1, nova-1, npp-16,
oac-32, ogdh-2, orc-2, panl-3, pes-5, php-3, pig-1, pigq-1, plk-1, plr-1, polk-1, pqn-59, prmt-1, psf-3, ptrn-1, pzls-1, R02F2.1, R04A9.7, R04A9.9, R04B3.2, R05D3.8, R07C3.13, R09A8.1, ran-2, rde-8,
rfc-3, riok-2, rsa-2, sas-7, scc-1, scl-27, sdz-5, sgo-1, shc-2, ska-3, smg-3, smgl-2, smrn-1, snpc-1.4, snr-1, spdl-1, spig-12, srab-1, sre-27, sri-6, sto-1, str-81, sys-1, T01C3.11, T02C1.2,
T03F1.6, T04G9.6, T09F3.5, T16A1.10, T24C4.2, T25E12.6, T26A5.6, T27A1.2, T28B8.1, tag-151, tcl-2, tmem-145, tol-1, tpxl-1, trr-1, tsct-2, ttll-5, ttr-6, ubh-4, ugt-29, unc-3, unc-96, ung-1, unk-1, ver-3,
W04A8.3, W04A8.5, W04C9.4, W06G6.2, W08A12.3, W10D9.1, W10D9.3, wrm-1, xnp-1, Y106G6D.1, Y111B2A.12, Y17G7B.3, Y17G9B.11, Y27F2A.6, Y27F2A.8, Y37E11AL.3, Y37E3.30, Y38E10A.28, Y39G8B.2, Y40A1A.2, Y45G5AM.5, Y45G5AM.7, Y47G6A.31, Y47H9C.8, Y4C6B.1,
Y50D4A.1, Y50D7A.10, Y54E5A.5, Y54G9A.9, Y55B1AR.2, Y57A10C.11, Y71F9AL.6, Y71F9AL.7, Y73C8C.8, Y75B8A.18, Y82E9BR.1, Y82E9BR.17, zag-1, ZK430.5, ZK512.1, ZK783.7, ZK795.2, ZK938.11, znf-622, ztf-11

Identifier: WBbt:0006123
Parent terms: is a embryonic cell
